resistance to caffeine (part 2 of 2)
Schizosaccharomyces pombe, PomBase single-locus phenotype annotations

An increased chemical resistance phenotype observed in the vegetative growth phase of the life cycle in which cells grow in the presence of a higher concentration of caffeine than normal.

Identifier: FYPO:0000073
Synonyms: resistance to caffeine during vegetative growth; resistant to caffeine
Parent terms: is a increased resistance to chemical during vegetative growth
Child terms with annotated genes: resistance to caffeine during cellular response to hydroxyurea (7)

Genes whose perturbation gives this phenotype, continued:
- SPOM_SPAC17A2.10C: SPAC17A2.10cdelta (deletion, cell growth assay) PMID:37787768
- iwr1: iwr1delta (deletion, cell growth assay) PMID:37787768
- SPOM_SPCC965.09 (omega-amidase-like protein): SPCC965.09delta (deletion, cell growth assay) PMID:37787768
- pex14: pex14delta (deletion, cell growth assay) PMID:37787768
- vps1: vps1delta (deletion, cell growth assay) PMID:37787768
- iec1: iec1delta (deletion, cell growth assay) PMID:37787768
- yih1: yih1delta (deletion, cell growth assay) PMID:37787768
- egd2: egd2delta (deletion, cell growth assay) PMID:37787768
- rpt2 (proteasome regulatory particle base subunit RPT2): mts2-1 (unknown, Not assayed or wild type, cell growth assay) PMID:23209828
- rnc1: rnc1delta (deletion, cell growth assay) PMID:19672306
- fpb26: fbp26delta (deletion, cell growth assay) PMID:37787768
- pep7: pep7delta (deletion, cell growth assay) PMID:37787768
- rps1502: rps1502delta (deletion, cell viability assay) PMID:34984977
- syj1: syj1delta (deletion, cell growth assay) PMID:37787768
- frp2: frp2delta (deletion, cell growth assay) PMID:37787768
- rps402: rps402delta (deletion, cell growth assay) PMID:37787768
- sck1: sck1delta (deletion, cell growth assay) PMID:37787768
- psk1: psk1delta (deletion, cell growth assay) PMID:37787768
- clr2: clr2delta (deletion, cell growth assay) PMID:37787768
- mns1: mns1delta (deletion, cell growth assay) PMID:37787768
- say1: say1delta (deletion, cell growth assay) PMID:37787768
- ubr11: ubr11delta (deletion, cell growth assay) PMID:37787768
- kgd1: kgd1delta (deletion, cell viability assay) PMID:34984977
- raf1: raf1+ (wild_type, Overexpression, cell growth assay) PMID:41501458
- phx1: phx1delta (deletion, cell viability assay) PMID:34984977; phx1delta (deletion, cell growth assay) PMID:37787768
- rbd2: rbd2delta (deletion, cell growth assay) PMID:37787768
- etf2: etf2delta (deletion, cell growth assay) PMID:37787768
- gdh2 (NAD-dependent glutamate dehydrogenase Gdh2): gdh2delta (deletion, cell growth assay) PMID:37787768
- SPOM_SPBP4H10.07: SPBP4H10.07delta (deletion, cell growth assay) PMID:37787768
- twf1: twf1delta (deletion, cell growth assay) PMID:37787768
- snx3 (sorting nexin Snx3): snx3delta (deletion, cell growth assay) PMID:37787768
- los1: los1delta (deletion, cell growth assay) PMID:37787768
- SPOM_SPAC7D4.08: SPAC7D4.08delta (deletion, cell growth assay) PMID:37787768
- hpz2: hpz2delta (deletion, cell growth assay) PMID:37787768
- set3: set3delta (deletion, cell growth assay) PMID:37787768
- ynd1: ynd1delta (deletion, cell growth assay) PMID:37787768
- int6: int6delta (deletion, cell viability assay) PMID:34984977; int6+ (wild_type, Overexpression, cell growth assay) PMID:11071922
- sif3: sif3delta (deletion, cell growth assay) PMID:37787768
- SPOM_SPAC14C4.04: SPAC14C4.04delta (deletion, cell growth assay) PMID:37787768
- SPOM_SPCC191.06: SPCC191.06delta (deletion, cell growth assay) PMID:37787768
- vps4: vps4delta (deletion, cell growth assay) PMID:37787768
- dtd1: dtd1delta (deletion, cell growth assay) PMID:37787768
- rps1801: rps1801delta (deletion, cell growth assay) PMID:37787768
- sst6: sst6delta (deletion, cell growth assay) PMID:37787768
- prl37: prl37+ (wild_type, Overexpression, cell growth assay) PMID:34984977
- trr1: caf4-83 (unknown, Not assayed or wild type, cell growth assay) PMID:9211790; trr1delta (deletion, cell growth assay) PMID:19672306; trr1delta (deletion, cell growth assay) PMID:24521463; 1 more
- nts1: nts1delta (deletion, cell growth assay) PMID:37787768
- tac1: tac1delta (deletion, cell growth assay) PMID:37787768
- caf5: caf5+ (wild_type, Overexpression, cell growth assay) PMID:14758541
- mbf1: mbf1delta (deletion, cell growth assay) PMID:37787768
- elp3 (elongator complex histone acetyltransferase subunit Elp3): elp3delta (deletion, cell viability assay) PMID:34984977
- kap114: kap114delta (deletion, cell growth assay) PMID:37787768
- tip41: tip41delta (deletion, cell growth assay) PMID:37787768
- osh2: osh2delta (deletion, cell growth assay) PMID:37787768
- rcd1: rcd1delta (deletion, cell growth assay) PMID:37787768
- ypt7: ypt7delta (deletion, cell growth assay) PMID:37787768
- ubr1: ubr1delta (deletion, cell growth assay) PMID:23209828
- uve1: uve1delta (deletion, cell growth assay) PMID:37787768
- pyk1: pyk1-T343A (amino_acid_mutation, Not assayed or wild type, cell growth assay) PMID:32319721
- rpn9: mts1-1 (unknown, Not assayed or wild type, cell growth assay) PMID:23209828
- aah1: aah1delta (deletion, cell growth assay) PMID:37787768
- epe1: epe1delta (deletion, cell growth assay) PMID:32908306
- ucp6: ucp6delta (deletion, cell growth assay) PMID:37787768
- agp3: agp3delta (deletion, cell growth assay) PMID:37787768
- bun62: bun62delta (deletion, cell growth assay) PMID:37787768
- SPOM_SPAC3C7.04 (transcription factor): SPAC3C7.04delta (deletion, cell growth assay) PMID:37787768
- tsc2: tsc2delta (deletion, cell growth assay) PMID:37787768
- ifs1: ifs1delta (deletion, cell growth assay) PMID:37787768
- SPOM_SPAC27E2.11C: SPAC27E2.11cdelta (deletion, cell growth assay) PMID:37787768
- pld1: pld1delta (deletion, cell growth assay) PMID:37787768
- bot1: bot1delta (deletion, cell viability assay) PMID:34984977
- omt3: omt3+ (wild_type, Overexpression, cell growth assay) PMID:34984977
- ppk9: ppk9delta (deletion, cell growth assay) PMID:37787768
- nse5: nse5delta (deletion, cell growth assay) PMID:37787768
- ppa3: ppa3delta (deletion, cell growth assay) PMID:37787768
- rbd4: rbd4delta (deletion, cell growth assay) PMID:37787768
- yta12 (m-AAA protease Yta12): yta12delta (deletion, cell growth assay) PMID:37787768
- meu27: meu27delta (deletion, cell growth assay) PMID:37787768
- mug24: mug24delta (deletion, cell growth assay) PMID:37787768
- meu31: meu31delta (deletion, cell growth assay) PMID:37787768
- SPOM_SPBC21B10.15 (uncharacterized protein): SPBC21B10.15delta (deletion, cell growth assay) PMID:37787768
- atg10: atg10delta (deletion, cell growth assay) PMID:37787768
- SPOM_SPAC27F1.05C: SPAC27F1.05cdelta (deletion, cell growth assay) PMID:37787768
- SPOM_SPAC694.04C: myg1delta (deletion, cell growth assay) PMID:37787768
- SPOM_SPNCRNA.819: SPNCRNA.819+ (wild_type, Overexpression, cell growth assay) PMID:34984977
- hst2: hst2delta (deletion, cell growth assay) PMID:37787768
- meu14: meu14delta (deletion, cell growth assay) PMID:37787768
- gpd2: gpd2delta (deletion, cell viability assay) PMID:34984977
- agn2: agn2delta (deletion, cell growth assay) PMID:37787768
- vps36: vps36delta (deletion, cell growth assay) PMID:19672306; vps36delta (deletion, cell growth assay) PMID:37787768
- dus3: dus3delta (deletion, cell growth assay) PMID:37787768
- clu1: clu1delta (deletion, cell growth assay) PMID:37787768
- atg101: atg101delta (deletion, cell growth assay) PMID:37787768
- chz1: chz1delta (deletion, cell growth assay) PMID:37787768
- shm2: shm2delta (deletion, cell growth assay) PMID:37787768
- pog1: pog1delta (deletion, cell growth assay) PMID:37787768
- SPOM_SPAP11E10.01: SPAP11E10.01delta (deletion, cell growth assay) PMID:37787768
- ssl1: ssl1delta (deletion, cell growth assay) PMID:37787768
- mud1: mud1delta (deletion, cell growth assay) PMID:37787768
- SPOM_SPAPJ695.01C: SPAPJ695.01cdelta (deletion, cell growth assay) PMID:37787768
- ppa1: ppa1delta (deletion, cell growth assay) PMID:37787768
- mit1: mit1delta (deletion, cell growth assay) PMID:37787768
- cbp1: cbp1delta (deletion, cell growth assay) PMID:37787768
- tal1: tal1delta (deletion, cell growth assay) PMID:37787768
- arp9: arp9delta (deletion, cell growth assay) PMID:37787768
- sfp1: sfp1delta (deletion, cell growth assay) PMID:37787768
- pdb1: pdb1delta (deletion, cell growth assay) PMID:37787768
- SPOM_SPNCRNA.377: SPNCRNA.377+ (wild_type, Overexpression, cell growth assay) PMID:34984977
- hsp3102: hsp3102delta (deletion, cell growth assay) PMID:37787768
- yme2: yme2delta (deletion, cell growth assay) PMID:37787768
- png2: png2delta (deletion, cell growth assay) PMID:37787768
- ppm1: ppm1delta (deletion, cell growth assay) PMID:37787768
- slc1 (1-acylglycerol-3-phosphate O-acyltransferase Slc1): slc1delta (deletion, cell growth assay) PMID:37787768
- mic26: mic26delta (deletion, cell growth assay) PMID:37787768
- SPOM_SPBC776.06C: SPBC776.06cdelta (deletion, cell growth assay) PMID:37787768
- acl1 (ATP citrate synthase subunit 1): acl1delta (deletion, cell growth assay) PMID:37787768
- vip1: vip1delta (deletion, cell growth assay) PMID:37787768
- emp46: emp43delta (deletion, cell growth assay) PMID:37787768
- bro1: bro1delta (deletion, cell growth assay) PMID:37787768
- SPOM_SPAC22H10.08: SPAC22H10.08delta (deletion, cell growth assay) PMID:37787768
- SPOM_SPAC10F6.17C: ptc5delta (deletion, cell growth assay) PMID:37787768
- SPOM_SPAC1002.20: SPAC1002.20delta (deletion, cell growth assay) PMID:37787768
- oss1: oss1delta (deletion, cell growth assay) PMID:37787768
- SPOM_SPBC16A3.14: SPBC16A3.14delta (deletion, cell growth assay) PMID:37787768
- nup37: nup37delta (deletion, cell growth assay) PMID:37787768
- SPOM_SPAC1B1.02C: SPAC1B1.02cdelta (deletion, cell growth assay) PMID:37787768
- SPOM_SPAC16E8.13: SPAC16E8.13delta (deletion, cell growth assay) PMID:37787768
- atg16: atg16delta (deletion, cell growth assay) PMID:37787768
- nep1: nep1delta (deletion, cell growth assay) PMID:37787768
- atg2: atg2delta (deletion, cell viability assay) PMID:34984977
- pcr1: pcr1delta (deletion, cell growth assay) PMID:19672306
- gpp74: gpp74delta (deletion, cell growth assay) PMID:37787768
- rnf170: rnf170delta (deletion, cell growth assay) PMID:37787768
- tif310 (translation initiation factor eIF3j (p35)): tif310delta (deletion, cell viability assay) PMID:34984977
- tup11 (transcriptional corepressor Tup11): tup11delta (deletion, cell growth assay) PMID:37787768
- sol1: sol1delta (deletion, cell growth assay) PMID:37787768
- hem3: hem3delta (deletion, cell growth assay) PMID:37787768
- ldb1: ldb1delta (deletion, cell growth assay) PMID:37787768
- tea5: tea5delta (deletion, cell growth assay) PMID:37787768
- sib1: sib1delta (deletion, cell growth assay) PMID:19672306
- SPOM_SPAC343.20: SPAC343.20delta (deletion, cell growth assay) PMID:37787768
- rhs1: rhs1delta (deletion, cell growth assay) PMID:37787768
- SPOM_SPCC663.15C: SPCC663.15cdelta (deletion, cell growth assay) PMID:37787768
- ppk22: ppk22delta (deletion, cell growth assay) PMID:37787768
- SPOM_SPAC18B11.11: SPAC18B11.11delta (deletion, cell growth assay) PMID:37787768
- SPOM_SPCC777.02: SPCC777.02delta (deletion, cell growth assay) PMID:37787768
- ker1: ker1delta (deletion, cell growth assay) PMID:37787768
- SPOM_SPAC27E2.03C: ola1delta (deletion, cell viability assay) PMID:34984977
- adh1: adh1delta (deletion, cell viability assay) PMID:34984977
- mrpl1: mrpl1delta (deletion, cell viability assay) PMID:34984977
- hgh1: hgh1delta (deletion, cell growth assay) PMID:37787768
- crm1 (karyopherin/importin beta family nuclear export signal receptor Crm1): caf2-3 (unknown, Not assayed or wild type, cell growth assay) PMID:9211790; crm1-809 (amino_acid_mutation, Not assayed or wild type, cell growth assay) PMID:11318103; crm1-809 (amino_acid_mutation, Not assayed or wild type, cell growth assay) PMID:12376568; 10 more
- paf1: paf1delta (deletion, cell growth assay) PMID:37787768
- SPOM_SPAC24H6.10C: aro4delta (deletion, cell growth assay) PMID:37787768
- amt1: amt1delta (deletion, cell growth assay) PMID:37787768
- mts4 (proteasome regulatory particle base subunit RPN1): mts4-1 (unknown, Not assayed or wild type, cell growth assay) PMID:23209828
- pwi1: pwi1delta (deletion, cell growth assay) PMID:37787768
- ssp2: ssp2delta (deletion, cell growth assay) PMID:37787768
- nht1: nht1delta (deletion, cell growth assay) PMID:37787768
- pex5: pex5delta (deletion, cell growth assay) PMID:37787768
- SPOM_SPAC17C9.11C: SPAC17C9.11cdelta (deletion, cell growth assay) PMID:37787768
- lcf1: lcf1delta (deletion, cell viability assay) PMID:34984977
- pmd1: pmd1delta (deletion, cell growth assay) PMID:37787768
- sty1: sty1delta (deletion, cell growth assay) PMID:37787768
- gms2: gms2delta (deletion, cell growth assay) PMID:37787768
- SPOM_SPBC1709.16C: SPBC1709.16cdelta (deletion, cell growth assay) PMID:37787768
- dus2: dus2delta (deletion, cell growth assay) PMID:37787768
- rpl1702: rpl1702delta (deletion, cell growth assay) PMID:37787768
- rrp8: rrp8delta (deletion, cell growth assay) PMID:37787768
- SPOM_SPAC1B3.08 (uncharacterized protein): SPAC1B3.08delta (deletion, cell growth assay) PMID:37787768
- glo2: glo2delta (deletion, cell growth assay) PMID:37787768
- SPOM_SPCC320.06: SPCC320.06delta (deletion, cell growth assay) PMID:37787768
- gid5: gid5delta (deletion, cell growth assay) PMID:37787768
- dbl2: dbl2delta (deletion, cell viability assay) PMID:34984977; dbl2delta (deletion, cell growth assay) PMID:37787768
- atp3: atp3delta (deletion, cell growth assay) PMID:37787768
- SPOM_SPBC19C2.10: SPBC19C2.10delta (deletion, cell growth assay) PMID:37787768
- rps2202: rps2202delta (deletion, cell growth assay) PMID:37787768
- iec3: iec3delta (deletion, cell growth assay) PMID:37787768
- par1: par1delta (deletion, cell viability assay) PMID:34984977
- SPOM_SPAC688.03C: SPAC688.03cdelta (deletion, cell growth assay) PMID:37787768
- cir2: cir2delta (deletion, cell growth assay) PMID:19672306
- swi5 (protein Swi5): swi5delta (deletion, cell growth assay) PMID:37787768
- scs2: scs2delta (deletion, cell growth assay) PMID:37787768
- exo5: exo5delta (deletion, cell growth assay) PMID:37787768
- rdl2: rdl2delta (deletion, cell growth assay) PMID:37787768
- cao2: cao2delta (deletion, cell growth assay) PMID:37787768
- ips1: ips1delta (deletion, cell growth assay) PMID:37787768
- git3: git3delta (deletion, cell viability assay) PMID:34984977; git3delta (deletion, cell growth assay) PMID:37787768
- SPOM_SPAC25B8.08: SPAC25B8.08delta (deletion, cell growth assay) PMID:37787768
- gsk3: gsk3delta (deletion, cell growth assay) PMID:37787768
- SPOM_SPNCRNA.780: SPNCRNA.780+ (wild_type, Overexpression, cell growth assay) PMID:34984977
- SPOM_SPAPB1A10.05: SPAPB1A10.05delta (deletion, cell growth assay) PMID:37787768
- atg1 (autophagy serine/threonine protein kinase Atg1): atg1delta (deletion, cell growth assay) PMID:37787768
- SPOM_SPBP4H10.12: SPBP4H10.12delta (deletion, cell growth assay) PMID:37787768
- sif2: sif2delta (deletion, cell growth assay) PMID:37787768
- rap1: rap1delta (deletion, cell growth assay) PMID:37787768
- myo52: myo52delta (deletion, cell growth assay) PMID:37787768
- leo1 (RNA polymerase II-associated Paf1 complex protein Leo1): leo1delta (deletion, cell growth assay) PMID:37787768
- pmp1: pmp1delta (deletion, cell growth assay) PMID:19672306
- csn2: csn2delta (deletion, cell growth assay) PMID:37787768
- abp2: abp2delta (deletion, cell growth assay) PMID:37787768
- mug35: mug35delta (deletion, cell growth assay) PMID:37787768
- eng1: eng1delta (deletion, cell growth assay) PMID:37787768
- SPOM_SPAC17A5.19: SPAC17A5.19delta (deletion, cell growth assay) PMID:37787768
- clr3: clr3delta (deletion, cell growth assay) PMID:37787768
- slt1: slt1delta (deletion, cell growth assay) PMID:37787768
- sec6102: ssh1delta (deletion, cell growth assay) PMID:37787768
- rad25 (14-3-3 protein Rad25): rad25delta (deletion, cell growth assay) PMID:37787768
- SPOM_SPAC4G9.19: SPAC4G9.19delta (deletion, cell growth assay) PMID:37787768
- SPOM_SPCC1259.08: SPCC1259.08delta (deletion, cell growth assay) PMID:37787768
- SPOM_SPBC215.01 (GTPase-activating protein): gyp4delta (deletion, cell growth assay) PMID:37787768
- rpn12: mts3-1 (unknown, Not assayed or wild type, cell growth assay) PMID:23209828
- SPOM_SPAC15A10.07: SPAC15A10.07delta (deletion, cell growth assay) PMID:37787768
- git5 (G protein beta subunit Git5): git5delta (deletion, cell growth assay) PMID:37787768
- wis1: wis1-DD (amino_acid_mutation, Not assayed or wild type, cell growth assay) PMID:19672306; wis1delta (deletion, cell viability assay) PMID:34984977
- SPOM_SPNCRNA.177: SPNCRNA.177+ (wild_type, Overexpression, cell growth assay) PMID:34984977
- rps902: rps902delta (deletion, cell growth assay) PMID:37787768
- siw14: siw14delta (deletion, cell growth assay) PMID:37787768
- rpn10: rpn10delta (deletion, cell growth assay) PMID:37787768
- SPOM_SPCC4G3.03: SPCC4G3.03delta (deletion, cell growth assay) PMID:37787768
- SPOM_SPBC16C6.01C: SPBC16C6.01cdelta (deletion, cell growth assay) PMID:37787768
- dot2: dot2delta (deletion, cell growth assay) PMID:37787768
- amk2: amk2delta (deletion, cell growth assay) PMID:37787768
- rhp41: rhp41delta (deletion, cell growth assay) PMID:37787768
- atg12: atg12delta (deletion, cell growth assay) PMID:37787768
- csr102: csr102delta (deletion, cell growth assay) PMID:37787768
- SPOM_SPBC577.11: SPBC577.11delta (deletion, cell growth assay) PMID:37787768
- ppt1: ppt1delta (deletion, cell growth assay) PMID:19672306
- pef1: pef1delta (deletion, cell viability assay) PMID:34984977
- naa20: naa20delta (deletion, cell growth assay) PMID:37787768
- cki1 (serine/threonine protein kinase (CK1 family) Cki1): cki1delta (deletion, cell growth assay) PMID:37787768
- rpp201: rpp201delta (deletion, cell growth assay) PMID:37787768
- spf31: spf31delta (deletion, cell growth assay) PMID:37787768
- tlc4: tlc4delta (deletion, cell growth assay) PMID:37787768
- pvg3: pvg3delta (deletion, cell growth assay) PMID:37787768
- mak1: mak1delta (deletion, cell growth assay) PMID:37787768
- dri1 (RNA-binding protein involved in heterochromatin assembly Dri1): dri1delta (deletion, cell viability assay) PMID:34984977; dri1delta (deletion, cell growth assay) PMID:37787768
- gyp51: gyp51delta (deletion, cell growth assay) PMID:37787768
- atp2: atp2delta (deletion, cell growth assay) PMID:37787768
- erv41 (COPII-coated vesicle-associated protein Erv41): erv41delta (deletion, cell growth assay) PMID:37787768
- ham1: ham1delta (deletion, cell growth assay) PMID:37787768
- coy1: coy1delta (deletion, cell growth assay) PMID:37787768
- cup1: cup1-L73G (amino_acid_mutation, Not assayed or wild type, cell growth assay) PMID:32908306; cup1-TT (other, Knockdown, cell growth assay) PMID:32908306; cup1+ (wild_type, Knockdown, cell growth assay) PMID:32908306; 1 more

Further genes annotated to more specific terms (5):
rhp6, suc22, chk1, cds1, cid1
